# aorta

Organism: Homo sapiens
Source: Harmonizome dataset GeneRIF Biological Term Annotations
Set type: biological term
Association: gene-biological term associations from literature-supported statements describing functions of genes
Measurement: association by literature curation

The great arterial trunk that carries blood from the heart to be distributed by branch arteries through the body. (BRENDA Tissue and Enzyme Source Ontology, BTO_0000135)

Genes (68):
ACE ADAM15 ADAM8 ADORA2B AMH ANO1 APOA1 APOE AXL BGLAP BMP7 CAPN2 CCN2 CD14 CDH5 CHI3L1 COL1A1 CYBA CYP19A1 ELN ENTPD1 F5 FABP4 FBN1 FGF2
FGF23 FLNA GAS6 HOXA4 HPSE IGF1 KL LIPG LPA MCTP2 MMP1 MMP12 MMP13 MMP2 MMP3 MMP9 MPO MSRB2 NFE2L2 NLRP3 NOTCH1 NOX4 NPPA NPPB PCNA
PGR PLAUR PPARG PRKG1 S100B SCN9A SLC29A1 ST3GAL5 STS SULT1E1 TBL1Y TGFB1 TGFB2 TGFBR1 TGFBR2 TIMP2 TNNI2 VEGFA
